Organism: Mus musculus
Source: MSigDB 2026.2.Mm, GO biological process

Members (23):
- Cd96 (CD96 antigen)
- Irak3 (interleukin-1 receptor-associated kinase 3)
- Hfe (homeostatic iron regulator)
- Slamf1 (signaling lymphocytic activation molecule family member 1)
- Smad7 (SMAD family member 7)
- Jak3 (Janus kinase 3)
- Apoa2 (apolipoprotein A-II)
- Cuedc2 (CUE domain containing 2)
- Hmox1 (heme oxygenase 1)
- Foxp3 (forkhead box P3)
- Tgfb1 (transforming growth factor, beta 1)
- Vsir (V-set immunoregulatory receptor)
- Bst2 (bone marrow stromal cell antigen 2)
- Tgfb3 (transforming growth factor, beta 3)
- Bcl6 (B cell leukemia/lymphoma 6)
- Tbx21 (T-box 21)
- Apoa1 (apolipoprotein A-I)
- Angpt1 (angiopoietin 1)
- Arg1 (arginase, liver)
- Ifnb1 (interferon beta 1, fibroblast)
- Il10 (interleukin 10)
- Tnf (tumor necrosis factor)
- Tgfb2 (transforming growth factor, beta 2)

Gene set: GOBP_NEGATIVE_REGULATION_OF_CYTOKINE_PRODUCTION_INVOLVED_IN_IMMUNE_RESPONSE
negative regulation of cytokine production involved in immune response
Exact source: GO:0002719
